Disease: hereditary spastic paraplegia 9A
Species: Caenorhabditis elegans
Database: Alliance of Genome Resources disease annotations
Description: A hereditary spastic paraplegia that has material basis in autosomal dominant heterozygous mutation in the ALDH18A1 gene on chromosome 10q24.
Identifier: DOID:0110824
Synonyms: AD-SPG9A; autosomal dominant complex spastic paraplegia type 9A; autosomal dominant spastic paraparesis; autosomal dominant spastic paraplegia 9A; bilateral cataracts, gastroesophageal reflux, and spastic paraparesis with amyotrophy; cataracts, motor neuronopathy, short stature and skeletal abnormalities
Parent terms: is a autosomal dominant disease; is a hereditary spastic paraplegia; is a cataract; is a Growth Disorders
Evidence codes: IEA electronic annotation

Associated genes (1):
- alh-13 (Glutamate 5-kinase): implicated via orthology, IEA based on ALDH18A1 (Hsa)
